# sphingolipid transfer activity

Organism: Canis lupus familiaris
Source: Gene Ontology annotations
Aspect: molecular function
Evidence codes: IEA electronic annotation

Removes a sphingolipid from a membrane or a monolayer lipid particle, transports it through the aqueous phase while protected in a hydrophobic pocket, and brings it to an acceptor membrane or lipid particle.

Genes annotated directly (1):
- PLEKHA8 (pleckstrin homology domain containing A8): enables, IEA

Further genes annotated to more specific terms (9):
CPTP GLTP GLTPD2 MTTP PHETA1 PHETA2 PLEKHA3 PLEKHJ1 PLTP

Identifier: GO:0120016
Parent terms: is a lipid transfer activity
Child terms with annotated genes: ceramide transfer activity (10)
